microRNA set: VDAC1
Species: Homo sapiens
Database: miEAA, NPInter mature

microRNAs (76):
hsa-miR-624-3p hsa-miR-543 hsa-miR-374b-3p hsa-miR-1226-3p hsa-miR-320d hsa-miR-300 hsa-miR-660-5p hsa-miR-196a-3p hsa-miR-338-3p hsa-miR-18a-3p hsa-miR-1266-5p hsa-miR-302d-3p hsa-miR-3158-3p hsa-miR-381-3p hsa-miR-320c hsa-miR-510-5p hsa-miR-181a-3p hsa-miR-362-3p hsa-miR-615-3p hsa-miR-98-5p hsa-miR-493-3p hsa-miR-877-3p hsa-miR-664a-3p hsa-miR-324-3p hsa-miR-183-3p
hsa-miR-574-3p hsa-miR-3065-3p hsa-miR-580-3p hsa-miR-548g-3p hsa-miR-499a-3p hsa-miR-181d-5p hsa-miR-619-3p hsa-miR-3133 hsa-miR-1285-3p hsa-miR-4254 hsa-miR-10a-3p hsa-miR-548s hsa-miR-592 hsa-miR-4262 hsa-miR-520g-3p hsa-miR-744-3p hsa-miR-944 hsa-miR-195-3p hsa-miR-579-3p hsa-miR-376a-5p hsa-miR-320b hsa-miR-873-5p hsa-miR-125a-3p hsa-miR-32-3p hsa-miR-421
hsa-miR-7-1-3p hsa-miR-490-3p hsa-miR-16-2-3p hsa-miR-329-3p hsa-miR-196b-3p hsa-miR-520h hsa-miR-935 hsa-miR-503-5p hsa-miR-548u hsa-miR-9-3p hsa-miR-2114-3p hsa-miR-548m hsa-miR-181b-5p hsa-miR-888-3p hsa-miR-140-3p hsa-miR-1298-5p hsa-miR-320a-3p hsa-miR-302a-3p hsa-miR-7-2-3p hsa-miR-1252-5p hsa-miR-125b-5p hsa-miR-302b-3p hsa-miR-181c-3p hsa-miR-520d-3p hsa-miR-495-3p
hsa-miR-524-3p
